Organism: Sus scrofa
Source: Gene Ontology annotations
Aspect: cellular component
Evidence codes: IBA biological aspect of ancestor; IEA electronic annotation

Genes annotated directly (1):
- DSCC1 (DNA replication and sister chromatid cohesion 1): part of, IEA; IBA

Genes annotated directly: part of, IEA (4):
- CHTF18 (chromosome transmission fidelity factor 18)
- RFC2 (replication factor C subunit 2)
- RFC3 (replication factor C subunit 3)
- RFC4 (replication factor C subunit 4)

GO term: Ctf18 RFC-like complex
A heptameric complex related to replication factor C, which loads the DNA polymerase processivity factor proliferating cell nuclear antigen (PCNA) onto DNA and plays a vital role in chromosome cohesion. In Saccharomyces the subunits are known as Ctf18p, Rfc2p, Rfc3p, Rfc4p, Rfc5p, Dcc1p, and Ctf8p.
Identifier: GO:0031390
Synonyms: Ctf18-RFC; Ctf18-RLC; RFC (Ctf18)
Parent terms: is a nuclear protein-containing complex; part of chromosome
